cell proliferation in midbrain
Sus scrofa, Gene Ontology annotations

The multiplication or reproduction of cells, resulting in the expansion of a cell population in the midbrain.

Identifier: GO:0033278
Synonyms: cell proliferation in mesencephalon
Parent terms: is a neural precursor cell proliferation; part of midbrain development
Aspect: biological process
Evidence codes: IEA electronic annotation

Genes annotated directly (3):
- WNT3A (Wnt family member 3A): involved in, IEA
- WNT1 (Wnt family member 1): involved in, IEA
- WNT2 (Wnt family member 2): involved in, IEA
